Organism: Homo sapiens
Source: Harmonizome dataset WikiPathways Pathways 2024
Set type: pathway
Association: protein-pathway associations from curated pathways
Measurement: association by literature curation

Genes (58):
- PDE4D (phosphodiesterase 4D)
- AKT1 (AKT serine/threonine kinase 1)
- TSHB (thyroid stimulating hormone subunit beta)
- CCNE1 (cyclin E1)
- MAP2K1 (mitogen-activated protein kinase kinase 1)
- GNAS (GNAS complex locus)
- CCND3 (cyclin D3)
- MYL12B (myosin light chain 12B)
- PLD1 (phospholipase D1)
- PLCB1 (phospholipase C beta 1)
- MAPK14 (mitogen-activated protein kinase 14)
- JAK1 (Janus kinase 1)
- PIK3CA (phosphatidylinositol-4,5-bisphosphate 3-kinase catalytic subunit alpha)
- GNA13 (G protein subunit alpha 13)
- RPS6 (ribosomal protein S6)
- PDPK1 (3-phosphoinositide dependent protein kinase 1)
- CGA (glycoprotein hormones, alpha polypeptide)
- GNAO1 (G protein subunit alpha o1)
- GNB1 (G protein subunit beta 1)
- JAK2 (Janus kinase 2)
- CDKN1B (cyclin dependent kinase inhibitor 1B)
- PIK3R1 (phosphoinositide-3-kinase regulatory subunit 1)
- STAT3 (signal transducer and activator of transcription 3)
- HRAS (HRas proto-oncogene, GTPase)
- RAP1GAP (RAP1 GTPase activating protein)
- RAP1A (RAP1A, member of RAS oncogene family)
- ADCY3 (adenylate cyclase 3)
- STAT1 (signal transducer and activator of transcription 1)
- GNA12 (G protein subunit alpha 12)
- MAP2K3 (mitogen-activated protein kinase kinase 3)
- SCRIB (scribble planar cell polarity protein)
- RBL2 (RB transcriptional corepressor like 2)
- RAF1 (Raf-1 proto-oncogene, serine/threonine kinase)
- RAP1B (RAP1B, member of RAS oncogene family)
- GNAQ (G protein subunit alpha q)
- MAPK3 (mitogen-activated protein kinase 3)
- BRAF (B-Raf proto-oncogene, serine/threonine kinase)
- GNAI2 (G protein subunit alpha i2)
- PIK3R2 (phosphoinositide-3-kinase regulatory subunit 2)
- CDK4 (cyclin dependent kinase 4)
- SRC (SRC proto-oncogene, non-receptor tyrosine kinase)
- RALGDS (ral guanine nucleotide dissociation stimulator)
- TSHR (thyroid stimulating hormone receptor)
- APEX1 (apurinic/apyrimidinic endodeoxyribonuclease 1)
- RB1 (RB transcriptional corepressor 1)
- MAP2K6 (mitogen-activated protein kinase kinase 6)
- ADCY2 (adenylate cyclase 2)
- GNG2 (G protein subunit gamma 2)
- MAPK1 (mitogen-activated protein kinase 1)
- GNAI3 (G protein subunit alpha i3)
- KCNIP3 (potassium voltage-gated channel interacting protein 3)
- CDK2 (cyclin dependent kinase 2)
- RPS6KA1 (ribosomal protein S6 kinase A1)
- GNAI1 (G protein subunit alpha i1)
- RPS6KB1 (ribosomal protein S6 kinase B1)
- MTOR (mechanistic target of rapamycin kinase)
- IGF1R (insulin like growth factor 1 receptor)
- CREB1 (cAMP responsive element binding protein 1)

Gene list: Thyroid stimulating hormone TSH signaling
Link: https://www.wikipathways.org/pathways/WP2032.html
